ganglioside GP1c binding
Sus scrofa, Gene Ontology annotations

Binding to ganglioside GP1c.

Identifier: GO:1905577
Parent terms: is a carboxylic acid binding; is a ganglioside binding
Aspect: molecular function
Evidence codes: IEA electronic annotation

Genes annotated directly (1):
- PSAP (prosaposin): enables, IEA
